Compound: LIPOIC ACID, ALPHA
Species: Homo sapiens
Database: DGIdb

Targets (15):
- APEX1 (apurinic/apyrimidinic endodeoxyribonuclease 1): DTC
- BAZ2B (bromodomain adjacent to zinc finger domain 2B): DTC
- BLM (BLM RecQ like helicase): DTC
- EHMT2 (euchromatic histone lysine methyltransferase 2): DTC
- HSD17B10 (hydroxysteroid 17-beta dehydrogenase 10): DTC
- JUN (Jun proto-oncogene, AP-1 transcription factor subunit): DTC
- KAT2A (lysine acetyltransferase 2A): DTC
- L3MBTL1 (L3MBTL histone methyl-lysine binding protein 1): DTC
- NFE2L2 (NFE2 like bZIP transcription factor 2): DTC
- POLB (DNA polymerase beta): DTC
- POLK (DNA polymerase kappa): DTC
- RECQL (RecQ like helicase): DTC
- SAE1 (SUMO1 activating enzyme subunit 1): DTC
- TDP1 (tyrosyl-DNA phosphodiesterase 1): DTC
- UBA2 (ubiquitin like modifier activating enzyme 2): DTC
